Organism: Homo sapiens
Source: ChEA3 tissue library, muscle
Content: genes co-expressed with the factor in samples of this tissue

Co-expressed genes (300):
ATP2C2, FAM3D, TRIM31, TRIM40, B3GALT5, RETNLB, TMPRSS2, IGKC, POF1B, SLC44A4, CFTR, ZG16, CDH17, EPS8L3, MUC17, ADAMDEC1, B3GNT3, AC098826.5, NXPE1, FCGBP, GPR15LG, LRRC31, LGALS4, QTRT1P1, AGR3,
CLCA1, AGR2, CEACAM1, MUC5AC, REG4, B3GNT7, IGLC2, MUC5B, CLDN3, TSPAN1, CEACAM5, IGHA2, NXPE4, OLFM4, IGHG4, MUC4, PIGR, KRT20, GUCA2A, MUC2, IGHA1, IGKV1-9, JCHAIN, CEACAM6, MUC12,
AC069513.1, IGHJ4, SPINK4, TFF3, MUC13, IGHJ5, GPR15, AC233755.1, CLRN3, TRIM15, IGKV3-20, ST6GALNAC1, CEACAM7, B3GNT6, EHF, SLC26A3, CH17-224D4.2, IGHV3-21, RP11-172C16.4, CTD-2007N20.1, MUC3A, IGHV1-69-2, SCNN1B, IGHV1-18, AC000111.4,
CH17-60O17.5, FXYD3, CAPN9, IGKV3-11, IGKV1-5, CA1, IGHV3-7, SLC6A7, IGLC3, IGHV1OR15-4, RP11-361C13.1, PHGR1, IGHJ3P, TMIGD1, PLAC8, IGLV2-14, TJP3, C9orf152, IGKV3-15, IGHV4-39, IGHV1-69, NHERF4, IGLV3-1, IGKV1D-39, PRR15L,
IGKV1-6, TFCP2L1, IGLV2-8, CLDN8, IGHV3-72, ISX, SACK1E, IGHV4-59, CAPN8, RP11-460N11.2, MS4A1, MS4A12, AOC1, ATOH1, IGHV3-48, IGKJ4, LEFTY1, IGHV3-23, FAM177B, ERN2, CDHR1, HNF4A, AIFM3, IGHV3-15, IGKV1-12,
SLC17A4, NR1I2, IGLV2-11, RP11-747H7.1, CAPN13, LA16C-13E4.3, IGKV1-17, GPA33, CBLC, IGHV4-61, EPCAM, IGHV3-11, BNIP3P4, IGLC1, INSL5, GCNT3, AMN, MISP, GPX2, IGHV4-34, IGKV1-33, TRPM6, ARHGEF38, LRATD1, IGKJ5,
FABP1, IGHV4-28, IGKV4-1, MST1R, MYO1A, TC2N, IGHV1-2, LCN2, ABO, IGHJ2, CLCA4, IGLV7-43, IGHJ3, AC000111.5, DQX1, PLS1, FUT3, ST14, IGLV1-47, IGLV1-40, IGKV2D-28, RP11-203L2.3, IGHV5-51, IGLL5, NOX1,
CDX1, CLDN7, IGHV1-46, PLA2G2A, CDCA4P2, ENTPD8, IGHV4-55, PNLIPRP2, IGHV6-1, GUCY2C, HNF4G, CDH1, VSIG2, DUOX2, RNF43, ANO7, TMEM45B, BEST2, IGHV3-33, PGCKA1, VIL1, CTD-2165H16.3, MYB, IGKV3D-20, FOXA2,
IGHV3-6, LRRC19, SLC26A2, IGKV2D-40, OR6M2P, NDUFS5P1, IGKV1-27, IGHM, A1CF, SCNN1A, TMPRSS4, IGHV3-19, SLC30A10, CR2, IGKV1-16, MAL2, IGKV2-24, FRYL, MRPS36P2, NUTF2P3, ESRP1, IGKV3-7, LYPD8, IGLV6-57, IGKV2-28,
TMEM225, TNFRSF11A, ANO9, RAD17P1, ADAM28, PDE9A, TMEM238L, AC136616.2, RBM47, OR6M3P, IGHV3OR16-9, GUCA2B, IGHV4-4, HHLA2, SNRPEP10, IGHV3-74, LRRC37A4P, INAVA, AC141272.1, KCNE3, IGKJ1, PCK1, MOGAT2, S100P, ATP2A3,
IGHV7-34-1, IGKV2-30, HEPACAM2, TOX3, SLC35A3, CDHR2, LY75, VIP, OTULINL, IGHV3-62, RGS1, RASSF6, CH17-224D4.1, ELAPOR1, SLC60A1, UGT2B17, IGHV3-63, BLNK, RP11-639F1.3, ARL14, RP11-77K12.7, MYO5B, IGKV1D-8, GPR160, IHH,
CYP4F12, ADAD1P2, IGHV3-49, IGHV3OR16-8, AC159540.14, GALNT3, IGHV3-20, SIDT1, ACSL5, FDPSP7, SEMA4G, SATB2, BTNL3, SP140, CLMN, GAL3ST2, BNIP3P3, DDC, CTC-461H2.2, OR2A7, OCLN, HNRNPA1P17, FA2H, CRACR2A, LRIT2

Transcription factor: ELF3 (E74 like ETS transcription factor 3)
